# PMC7887427 F7

Organism: Homo sapiens
Source: Enrichr library PFOCR Pathways 2023
Set type: genes read from a pathway figure of a published paper
Resource: https://pfocr.wikipathways.org/

Genes (45):
AKT1, AKT2, CAMK1, CAMK2D, CAMK2G, CBL, CDC42, CDH1, CTNNB1, EGFR, ELK1, FOS, GRB2, HRAS, IKBKE, JAK1, JAK2, JUN, KRAS, MAP2K4, MAP2K7, MAP3K1, MDM2, MRAS, MTOR,
MUC1, MYC, NCK1, NRAS, PAK1, PDK1, PIK3C2B, PIK3R1, PIK3R5, PLP2, RAC1, RAF1, RPS6KB1, SHC1, SOS1, SRC, STAT1, STAT3, VAV1, XIAP

Study: PMC7887427
